Organism: Mus musculus
Source: Gene Ontology annotations
Aspect: biological process
Evidence codes: IEA electronic annotation; ISO sequence orthology; ISS sequence or structural similarity

Genes annotated directly (3):
- Tsg101 (tumor susceptibility gene 101): involved in, IEA; ISO
- Wwp2 (WW domain containing E3 ubiquitin protein ligase 2): involved in, IEA; ISO
- Arrdc1 (arrestin domain containing 1): involved in, ISS; IEA; ISO

Further genes annotated to more specific terms (57):
Adcy10, Ak7, Aqp4, Ccdc39, Ccdc40, Ccdc57, Ccdc88c, Cfap221, Cfap43, Cfap45, Cfap53, Cfap54, Cwh43, Daw1, Dnaaf11, Dnaaf19, Dnaaf2, Dnaaf3, Dnaaf4, Dnah1, Dnah11, Dnah5, Dnah9, Dnai1, Dnajb13,
Dpcd, Drc4, Dydc1, Gmnc, Invs, Iqub, Jhy, Katnip, Kif27, Nek10, Nherf1, Nme5, Nme7, Odad3, Odad4, Ofd1, Rfx3, Ropn1l, Rsph1, Rsph14, Rsph3b, Rsph4a, Rsph9, Spag16, Spag17,
Spag6l, Spef2, Stard7, Stk36, Ttll1, Ulk4, Vangl1

GO term: extracellular transport
The transport of substances that occurs outside cells.
Identifier: GO:0006858
Parent terms: is a transport
Child terms with annotated genes: epithelial cilium movement involved in extracellular fluid movement (57)
